Organism: Mus musculus
Source: Gene Ontology annotations
Aspect: molecular function
Evidence codes: IEA electronic annotation; ISO sequence orthology; ISS sequence or structural similarity

Genes annotated directly (4):
- Aoc1: enables, ISS; IEA; ISO
- Aoc1l1: enables, ISO
- Aoc1l2: enables, ISO
- Aoc1l3: enables, ISO

GO term: histamine oxidase activity
Catalysis of the reaction: H2O + histamine + O2 = H2O2 + imidazole-4-acetaldehyde + NH4+.
Identifier: GO:0052598
Synonyms: 1H-Imidazole-4-ethanamine oxidase activity; 1H-Imidazole-4-ethanamine:oxygen oxidoreductase (deaminating) activity; histamine:oxygen oxidoreductase (deaminating) activity
Parent terms: is a diamine oxidase activity
